# type I interferon receptor activity

Organism: Mus musculus
Source: Gene Ontology annotations
Aspect: molecular function
Evidence codes: IBA biological aspect of ancestor; IDA direct assay; IEA electronic annotation; IMP mutant phenotype; ISO sequence orthology; ISS sequence or structural similarity

Combining with a type I interferon and transmitting the signal from one side of the membrane to the other to initiate a change in cell activity. Type I interferons include the interferon-alpha, beta, delta, epsilon, zeta, kappa, tau, and omega gene families.

Genes annotated directly (2):
- Ifnar1 (interferon (alpha and beta) receptor 1): enables, IMP PMID:14532120; IDA PMID:23872679; IBA; IEA; 1 more
- Ifnar2 (interferon (alpha and beta) receptor 2): enables, IDA PMID:11154225; IDA PMID:9295335; ISS; IBA; 2 more

Identifier: GO:0004905
Synonyms: type I IFN receptor activity
Parent terms: is a interferon receptor activity
